GO term: GDP-mannose biosynthetic process
Species: Candidozyma auris
Database: Gene Ontology annotations
Description: The chemical reactions and pathways resulting in the formation of GDP-mannose, a substance composed of mannose in glycosidic linkage with guanosine diphosphate.
Identifier: GO:0009298
Synonyms: GDP-mannose anabolism; GDP-mannose biosynthesis; GDP-mannose formation; GDP-mannose synthesis
Parent terms: is a nucleotide-sugar biosynthetic process; is a GDP-mannose metabolic process
Aspect: biological process
Evidence codes: IEA electronic annotation

Genes annotated directly (2):
- B9J08_002600: acts upstream of or within, IEA
- CJI97_001936: acts upstream of or within, IEA
